Organism: Homo sapiens
Source: Harmonizome dataset COMPARTMENTS Curated Protein Localization Evidence Scores
Set type: cellular component
Association: protein-cellular component associations by integrating evidence from manual literature curation
Measurement: association by literature curation

Genes (9):
- AZU1 (azurocidin 1)
- MPO (myeloperoxidase)
- STX3 (syntaxin 3)
- SNAP23 (synaptosome associated protein 23)
- ANXA11 (annexin A11)
- STXBP2 (syntaxin binding protein 2)
- DEFA1B (defensin alpha 1B)
- DEFA3 (defensin alpha 3)
- DEFA1 (defensin alpha 1)

Gene list: primary lysosome
A lysosome before it has fused with a vesicle or vacuole. (Gene Ontology, GO_0005766)
